GO term: cellular response to lipid
Species: Pseudomonas aeruginosa PAO1
Database: Gene Ontology annotations
Description: Any process that results in a change in state or activity of a cell (in terms of movement, secretion, enzyme production, gene expression, etc.) as a result of a lipid stimulus.
Identifier: GO:0071396
Parent terms: is a response to lipid; is a cellular response to chemical stimulus
Aspect: biological process
Evidence codes: IMP mutant phenotype

Genes annotated directly (1):
- PA5325 (hypothetical protein): involved in, IMP PMID:24465209
